Organism: Homo sapiens
Source: Harmonizome dataset TargetScan Predicted Conserved microRNA Targets
Set type: microRNA
Association: target gene-microRNA associations predicted using conserved miRNA seed sequences
Measurement: association by computational motif search

Genes (123):
POLR3B, B3GNT1, AHDC1, HAPSTR1, RPL23A, GOLPH3L, BAZ2B, CCDC107, INHBB, ZC3H12B, NLRP5, KATNAL1, PODN, DPYSL2, ZMIZ1, NEUROD2, FYCO1, ERBB2, CHD3, NR3C2, DCAF11, CNTD1, VEGFA, KDM7A, SIGMAR1,
DES, NAP1L1, APBA1, CBX1, GFRA3, SLC25A44, SHANK3, CREBBP, MN1, FERMT3, VASP, HIC2, RAB3B, NSFL1C, RAB7A, GSE1, SLC28A3, HIC1, SLC26A1, RCSD1, MEX3A, SCN4A, SF3B3, DTX1, SAP30BP,
ECM1, LMOD1, KCNAB2, RTL5, GNAI3, RERE, SLITRK5, FBXL16, PRCD, IGSF3, SCN3B, AGPAT5, PHB1, CLIP2, SAMD4B, TMEM151B, BAHD1, EEF1AKMT2, SLC11A2, ZFHX2, ARHGAP26, WIPF3, SNX19, CASK, MIR1915HG,
BIK, TXNL4B, RSU1, DIRAS1, PLXDC1, TMEM164, FZD5, SOX12, PITPNM1, SLC30A4, PARP16, PTPRU, TFE3, HAPLN4, C1QTNF8, PTPRD, LZTS3, NBEA, ADGRL1, ARHGEF12, NRARP, CALU, SYNGR2, PITX1, ATP6V1C1,
KCNK3, NIPAL2, ANKRD13B, RASSF3, NR3C1, PITPNM2, ATP8A1, SFMBT2, STAM2, JPH2, DESI2, LDLRAD3, KLHL21, TMEM178B, FOXL2NB, ZBTB4, MRO, ZMIZ2, TNNI1, TAP2, SH3PXD2B, NFIA, RALGPS1

Gene list: hsa-miR-4455
Link: http://www.targetscan.org/cgi-bin/targetscan/vert_70/targetscan.cgi?mirg=hsa-miR-4455
